congenital myasthenic syndrome 4C
Xenopus laevis, Alliance of Genome Resources disease annotations

A congenital myasthenic syndrome characterized by autosomal recessive inheritance of postsynaptic neuromuscular junction defects, early-onset muscle weakness, and low amplitude of the miniature endplate potential and current that has material basis in homozygous or compound heterozygous mutation in the CHRNE gene on chromosome 17p13.

Identifier: DOID:0110679
Synonyms: CMS1D; CMS4C; CMS Id; congenital myasthenic syndrome 4C, associated with acetylcholine receptor deficiency; congenital myasthenic syndrome associated with acetylcholine receptor deficiency; congenital myasthenic syndrome type Id
Parent terms: is a autosomal recessive disease; is a congenital myasthenic syndrome 4
Evidence codes: IEA electronic annotation

Associated genes (1):
- chrne.L (cholinergic receptor, nicotinic epsilon L homeolog): implicated via orthology, IEA based on CHRNE (Hsa)
